1-Naphthyl isothiocyanate
Homo sapiens, DSigDB

Evidence: PubChem bioassay activity

Targets (6):
- AHR (aryl hydrocarbon receptor): AhR Potency (uM) 10.3551 uM; Potency 13.5464 uM; Potency 50.1187 uM
- AR (androgen receptor): AR Potency (uM) 17.0539 uM; Ratio Potency (uM) 30.5859 uM; Potency 48.4754 uM
- CYP19A1 (cytochrome P450 family 19 subfamily A member 1): Potency 27.0286 uM
- NFE2L2 (NFE2 like bZIP transcription factor 2): Potency 47.3079 uM
- NR1I2 (nuclear receptor subfamily 1 group I member 2): Potency 14.1254 uM
- NR3C1 (nuclear receptor subfamily 3 group C member 1): Potency 17.1997 uM
